increased protein localization to actomyosin contractile ring
Schizosaccharomyces pombe, PomBase single-locus phenotype annotations

A cell phenotype observed in the vegetative growth phase of the life cycle in which the localization of a protein to the actomyosin contractile ring is increased.

Identifier: FYPO:0004854
Synonyms: increased protein localisation to actomyosin contractile ring; increased protein localization to actomyosin contractile ring during vegetative growth; increased protein localization to actomyosin contractile ring involved in mitotic cytokinesis; increased protein localization to cytokinetic contractile ring; increased protein localization to mitotic contractile ring
Parent terms: is a abnormal protein localization to actomyosin contractile ring

Genes whose perturbation gives this phenotype (6):
- myo2 (myosin II heavy chain myo2): myo2+ (wild_type, Overexpression, microscopy) PMID:20110347
- adf1 (cofilin): adf1-M3 (amino_acid_mutation, Not assayed or wild type, microscopy) PMID:34613787
- myp2 (Myo3-like myosin II heavy chain myp2): myp2-R694C (amino_acid_mutation, Not assayed or wild type, microscopy) PMID:26092938
- mid1 (anillin-related medial ring protein Mid1): mid1-9A (amino_acid_mutation, Not assayed or wild type, microscopy) PMID:30853434
- ain1 (alpha-actinin): ain1-R216E-deltaEF (amino_acid_deletion_and_mutation, Not assayed or wild type, microscopy) PMID:28338873; ain1-R216E (amino_acid_mutation, Not assayed or wild type, microscopy) PMID:28338873
- cdc15 (F-BAR domain protein Cdc15): cdc15-27A (amino_acid_mutation, Not assayed or wild type, microscopy) PMID:20603077; cdc15-S11A (amino_acid_mutation, Not assayed or wild type, microscopy) PMID:20603077
